L-amino acid transport
Macaca mulatta, Gene Ontology annotations

The directed movement of L-enantiomer amino acids into, out of or within a cell, or between cells, by means of some agent such as a transporter or pore.

Identifier: GO:0015807
Parent terms: is a amino acid transport; is a carboxylic acid transport; is a nitrogen compound transport
Child terms with annotated genes: L-glutamine transport (8); L-alanine transport (11); L-cystine transport (5); L-leucine transport (11); proline transport (9); L-serine transport (2); tyrosine transport (3); L-cysteine transport (2); L-glutamate import (20); L-lysine transport (8); L-histidine transport (3); L-alpha-amino acid transmembrane transport (55)
Aspect: biological process
Evidence codes: IEA electronic annotation

Genes annotated directly (1):
- SLC7A1 (solute carrier family 7 member 1): involved in, IEA

Further genes annotated to more specific terms (68):
SLC66A1L SLC38A3 SLCO3A1 SLC38A4 SLC66A1 SLC17A7 SLC36A1 CLN3 SLC6A15 SLC38A2 SLC43A2 SLC3A2 SLC6A7 SLC38A11 TTYH1 TTYH3 SLC38A8 SLC25A45 SLC6A20 SLC25A13 SLC3A1 SLC7A2 TTYH2 SLC15A4 SLC47A1
SLC38A1 SLC1A4 SLC1A1 SLC7A13 SLC7A11 SLC38A7 SLC25A12 SLC1A6 SLC7A4 SLC25A2 TMEM44 SLC38A5 CTNS SLC7A5 MFSD12 LLGL2 SLC7A8 SLC25A29 SFXN1 SLC7A9 SLC25A15 SLC17A6 SLC1A5 SLC43A1 SLC6A17
SLC22A2 SLC7A10 VPS54 SLC38A9 SLC36A3 SLC36A4 SLC1A2 SLC7A6 SLC25A22 SLC38A6 SLC38A10 SLC25A18 SLC7A3 SLC7A7 SLC1A3 SLC17A8 SLC1A7 SLC36A2
